# pharyngeal arch 4 skeleton

Organism: Danio rerio
Source: FishEnrichr library Phenotype GeneRIF Predicted zscore
Set type: genes predicted for the term from their co-expression with genes already linked to it

Genes (75):
- hmcn2 (hemicentin 2)
- ptch2 (patched 2)
- angptl2b (angiopoietin like 2b)
- foxc1a (forkhead box C1a)
- plxnb2a.1 (plexin b2a, tandem duplicate 1)
- vclb (vinculin b)
- cemip2 (cell migration inducing hyaluronidase 2)
- nkx2.7 (NK2 transcription factor related 7)
- efnb2b (ephrin B2b)
- col18a1a (collagen type XVIII alpha 1 chain a)
- gpc4 (glypican 4)
- plod1a (procollagen-lysine, 2-oxoglutarate 5-dioxygenase 1a)
- yap1 (Yes1 associated transcriptional regulator)
- arf1 (ARF GTPase 1)
- dock1 (dedicator of cytokinesis 1)
- nog1 (noggin 1)
- cdon (cell adhesion associated, oncogene regulated)
- rhbg (Rh family B glycoprotein)
- cnn2 (calponin 2)
- cdh2 (cadherin 2, type 1, N-cadherin (neuronal))
- grhl1 (grainyhead like transcription factor 1)
- ephb4b (eph receptor B4b)
- lamb1a (laminin subunit beta 1a)
- pax9 (paired box 9)
- foxc1b (forkhead box C1b)
- ackr3b (atypical chemokine receptor 3b)
- hoxd4a (homeobox D4a)
- pard6gb (par-6 family cell polarity regulator gamma b)
- foxi3a (forkhead box I3a)
- ism1 (isthmin 1)
- greb1 (growth regulating estrogen receptor binding 1)
- lama1 (laminin subunit alpha 1)
- lfng (LFNG O-fucosylpeptide 3-beta-N-acetylglucosaminyltransferase)
- boc (BOC cell adhesion associated, oncogene regulated)
- dusp6 (dual specificity phosphatase 6)
- dld (deltaD)
- gli2a (GLI family zinc finger 2a)
- jam3b (junctional adhesion molecule 3b)
- serpinh1b (serpin peptidase inhibitor, clade H (heat shock protein 47), member 1b)
- fgfr2 (fibroblast growth factor receptor 2)
- prdm5 (PR domain containing 5)
- znf503 (zinc finger protein 503)
- alcamb (activated leukocyte cell adhesion molecule b)
- akt2 (AKT serine/threonine kinase 2)
- ctnna1 (catenin alpha 1)
- top2a (DNA topoisomerase II alpha)
- sox9a (SRY-box transcription factor 9a)
- nucleolin (nucleolin multifunctional protein)
- fzd7a (frizzled class receptor 7a)
- krt8 (keratin 8)
- dlx3b (distal-less homeobox 3b)
- igf2bp1 (insulin like growth factor 2 mRNA binding protein 1)
- frem1b (Fras1 related extracellular matrix 1b)
- ror2 (receptor tyrosine kinase-like orphan receptor 2)
- fgfr1a (fibroblast growth factor receptor 1a)
- smo (smoothened, frizzled class receptor)
- meox1 (mesenchyme homeobox 1)
- hoxc9a (homeobox C9a)
- gli2b (GLI family zinc finger 2b)
- fzd2 (frizzled class receptor 2)
- myh9a (myosin, heavy chain 9a, non-muscle)
- fbn3 (fibrillin 3)
- lama5 (laminin subunit alpha 5)
- vangl2 (VANGL planar cell polarity protein 2)
- ybx1 (Y box binding protein 1)
- cxcl12b (C-X-C motif chemokine ligand 12b)
- wnt5b (wingless-type MMTV integration site family, member 5b)
- sulf1 (sulfatase 1)
- rock2a (rho-associated, coiled-coil containing protein kinase 2a)
- amotl2a (angiomotin like 2a)
- net1 (neuroepithelial cell transforming 1)
- wls (Wnt ligand secretion mediator)
- dag1 (dystroglycan 1)
- ajuba (ajuba LIM protein)
- smarca4a (SWI/SNF related BAF chromatin remodeling complex subunit ATPase 4a)
